microRNA set: pronephros development
Species: Homo sapiens
Database: miEAA, miRPathDB GO Biological process mature

microRNAs (1):
- hsa-miR-18a-5p
